Organism: Homo sapiens
Source: ChEA3 tissue library, all tissues
Content: genes co-expressed with the factor in samples of this tissue

Co-expressed genes (300):
AC007559.1, UGT2A1, DOLK, RP11-162G10.1, TMPRSS11CP, PROS2P, MEIOSIN, HTR5BP, DHFR2, HACE1, UPRT, DDX3P1, THSD7A, PCDHA11, ADAM18, ZNF223, NPY5R, IFT56, RPL12P37, ZNF215, CCDC28A-AS1, RP11-546B8.6, VWC2, CRB1, SLC25A17,
OPRM1, EBF2, KLHL7, MKKS, PRCD, XKR4, FRA10AC1, KCTD1, ZSWIM3, TTF1, WDR47, TSG101, P2RX3, YIPF1, B3GALNT1, PRH1-PRR4, TMEM187, MLLT11, ZNF34, TMA16, COX5BP6, SMIM18, HIGD1A, ZNF568, EXOC1,
AC107081.1, HS3ST5, ATAT1, UBE2D1, RAB1A, KIAA1586, ZFAND5, AC016577.1, AL356289.1, JPT1, RUNDC3B, RSBN1, CEP95, FAHD2P1, BICD1, CDO1, RO60, GPATCH2L, ZNF660, IGFL4, SNCAIP, MFN1, SCRT2, ZNF484, IL1RAPL2,
PIAS1, ZNF138, AL138479.3, ZNF429, RP5-1021I20.4, NDUFAF1, PIERCE2, ZC2HC1A, AC090154.1, UBE2Q2P1, FEM1C, UBE2Q2P2, RCN2, SKP1, SOX11, ZFP2, CDC16, C6orf52, SORBS1, ZNF322, RP11-569A2.2, DAP3, RUNX1T1, NREP, MAD2L1BP,
ZNF674, PTBP2, GTF2B, CCSER2, WNT8B, PFN2, ZFP82, MECOM, SS18, MBIP, C2orf42, SRP9, XXBAC-BPG111L9.8, PLCH1, RP11-446H18.1, NYAP2, NFIA, EDC3, STK32A, C2CD5, PAIP1, SLC16A14, C5orf58, HMBOX1, RP11-509M23.1,
PKD1L1, ENOPH1, TMEM163, ZNF92, CLDN20, DPH7, ATF7IP, CA13, YWHAQ, ARL14EP, RP11-350G24.2, TAF5, SMAD4, TUBA1A, ADD2, AURKC, KCNH8, BNIP3, CNN3, OBI1, GRIN2B, ICA1L, SUMO2, RP11-454F8.2, RP3-454G6.2,
SNAPC2, ANKS1B, GABARAPL2, GNG3, ARRDC3, STRAP, FAHD2CP, MRFAP1L1, STX8, SPATA1, RP11-402J6.3, ARK2N, PDZRN4, DEPDC7, ZNF253, RP11-677M14.5, HNRNPA1P3, FNBP1L, PTGES3, ZNF449, EBLN1, PABPC1P11, GORAB, ZBED8L, PNMA3,
LRRC49, TMEM178A, CTC-359D24.3, RP1-253B10.1, GSTA4, TAF1A, TCF7L1, ZNHIT3, MRPS31P5, OOEP, HPF1, SMARCE1, SOX4, SVBP, MARCHF5, SCGB2B2, RRP15, TCF4, PPP1R12A, MTF2, OOSP2, MYADML, NFU1, ATP5PB, DPPA3,
GNG2, CUL5, EID1, FBXO21, ARMCX1, C18orf32, USP11, C22orf39, AL596220.1, BEX1, CXADR, FBXO30, ZNF677, RHNO1, UNC13C, RFTN1P1, PXYLP1, AC007906.1, ACSM6, RP11-217O12.1, GDF9, BTF3L4, DUSP18, YBEY, AC007347.1,
TMEM169, DPPA5, GDAP1, PIGB, CRMP1, TMEM47, OTX2, WSB1, RP11-728K20.1, TMED7, REC114, NOVA1, TAF7, BTG4, AMN1, HMGCS1, RP11-646I6.3, EIF3L, TUBB2B, FIGLA, AP000349.1, AP000349.2, AC007326.1, CACNA1I, ZNF714,
TBC1D19, SETBP1, PDHB, H3-3A, ING3, OOSP1, RP5-1063M23.3, ACTL8, SESN1, TNFAIP1, OGA, HNRNPA1P8, EPM2AIP1, FRMD4A, TAPT1, CASK, TMEM74, WEE2, CLP1, MRPS31P4, NLRP9, CLK4, KPNA7, AL365202.1, PAFAH1B3,
EMC4, ZNF597, METAP1, VMA21, BCL2L10, RSPRY1, CCDC158, GTF2A1L, NLGN3, FBXO8, NKX2-1, DYNC1LI1, KLHL23, LYRM2, ZNF649, POLR3E, DGUOK, MAGED1, RP11-301M17.1, ARHGAP28, GRM7, RPL29P23, LEPROTL1, SNX2, H3-3B

Transcription factor: ZNF501 (zinc finger protein 501)
